EEF2K (eukaryotic elongation factor 2 kinase)
Homo sapiens, KEA3, ARCHS4.coexp library

Content: genes co-expressed with the kinase across public RNA-seq samples

Co-expressed genes (300):
FOXK1 ALPK3 NEB UCP3 ENO3 NT5C1A NPR1 PFKFB1 GPIHBP1 KMT2D AACS PTPRB MPV17L ADSS1 ZBTB47 PYGM NPLOC4 MYOZ3 FXYD1 ZC3H7B GPD1 AFF1 MYORG TMT1A SSPN
MICAL3 TACC2 TRIM63 ABCA9 SETD7 DUSP13B NNT CRYBG3 SGCA ABCA6 SMTNL2 DCAF6 ABRA MYH1 MYOT HERC2 SYNPO2 SAMD4A MYH7 MYOM3 NUMA1 TNNC2 APOBEC2 KLHL31 AGL
TRIM7 TMEM38A HECTD1 AHNAK TNNT3 KIF13A ATP2A2 SORBS1 TNXB HSPB6 ARPIN UBR4 MAVS TMOD4 KIAA1671 CKMT2 LRRC39 CASQ1 TRIM54 KBTBD12 GCN1 CALML6 PPARGC1B TRDN FOXN3
NEURL1B PPP1R3C OBSCN MACF1 OGDH FHL1 TNRC18 NOS1 RPL3L PROB1 SMPX CCDC125 PEBP4 PEAK1 COX6A2 LMOD1 PGM5 NFIX INTS3 ITGA7 SEMA3G URB1 WASH5P EIF4B ATP2A1
PGPEP1 FGF6 SRRM2 TBX15 USP24 PIEZO1 H6PD HUWE1 SH3D19 MYO18B CLIC5 AQP7 MAST2 MYLK2 CAPN3 PALMD PHKA1 KCNJ12 SFT2D2 ACTA1 TTN MYL1 TNNT1 UBR3 SMYD1
PRKAG3 SNED1 FBXO40 LMOD2 EHBP1L1 LDB3 CMYA5 ACTN3 ECPAS SYMPK BTNL9 DUSP29 TPCN1 SGCD ANKRD23 ITPRIPL2 HECTD4 PDLIM3 LRRC14B RREB1 FYCO1 COQ8A CLCN1 USP13 ASB11
CARM1 MYBPC2 PACSIN3 MYL2 TP53AIP1 DDI2 MYH2 JPH1 STARD9 DHRS7C HJV PERM1 SYPL2 TNNC1 BTBD1 KIF1C SVIL LRRC2 CLUH LPP MB PPP1R3A PFKM RBM24 CFLAR
ARHGEF12 STYXL2 CSRP3 SEMA6C SIK2 TNNI2 TNS2 MAP4 SGCG ANGPTL2 SMTNL1 CA3 ACTN2 CAV3 SYNM CLIP1 FGD5 TXLNB ART3 MLXIP MYF6 HERC1 PGAM2 SPTBN1 TNS1
SCARA5 ACACB VGLL2 SZT2 NDUFS1 SMARCA2 RYR1 CIMIP2B UNC45B PKD1P6 MYLK3 XIRP2 TRRAP PLPP7 UGGT1 ZNF609 TCEA3 CACNA1S LRRC30 SMG1 MYL11 LIMD1 LRRC20 MYOZ1 STAC3
ADPRHL1 FITM1 SPTB GABRE GTF3C1 TBC1D8 MAPK12 HMCN2 CORO6 ECM2 ASB2 UBR5 LRP1 MYADML2 PDE4DIP SRL MLLT6 WNK1 CACNG1 AMPD1 FZD4 GPD1L NOP9 PKD1P1 LAMA4
SASH1 ADCY6 COX7A1 POLR1A MYOM1 BLTP2 TCAP GSN JPH2 NFE2L1 ASB10 PKD1 NPIPA1 SLN TRAK1 PLCD4 ESYT2 SEC16A SCN4A ATP1B4 PABPC4 MYOM2 MYO18A MYPN CASZ1
MYBPC1 VPS13D DES NRAP KBTBD13 YBX3 PER1 CYBRD1 MSS51 NFIC SYNPO KLHL40 PHLDB1 CACNG6 SYNE3 TPM2 FHL3 LARP1 FBP2 KLHL38 COL15A1 CKM SMCO1 KLHL41 SPEG
